Organism: Homo sapiens
Source: Harmonizome dataset HPO Gene-Disease Associations
Set type: phenotype
Association: gene-phenotype associations by mapping disease genes to disease phenotypes
Measurement: association by data aggregation

Genes (129):
DYNC2H1, RET, AP4M1, SBF2, HSD17B4, BIN1, SCARF2, TBX15, SOX9, DHCR24, TGFB2, ATRX, TGFBR1, BMPR1B, B3GALT6, TNNT3, MYBPC1, CHST14, FKTN, COG1, SC5D, RBM8A, SMOC1, FLNB, ZSWIM6,
EHMT1, RECQL4, SF3B4, TNNI2, RAPSN, PLOD1, FAT4, CTDP1, AMER1, GNPTAB, LMX1B, B9D1, NDRG1, COL2A1, SLC26A2, IGHMBP2, BMPER, SETBP1, ECEL1, CHMP1A, COL6A1, CC2D2A, WNT7A, PEX5, HRAS,
GSC, PIEZO2, ITGA8, GCH1, HYLS1, MTMR2, KAT6B, NT5C2, B3GAT3, ALDH18A1, IRF6, EIF4A3, MYH3, COL6A3, RBM10, PLOD2, GAN, PAX2, FBN2, ALG3, SLC25A19, PLEKHG5, EZH2, KDM5C, DOK7,
NDE1, C12orf57, MEGF10, FBXO7, ABCD3, ZFYVE27, CHRM3, DSE, PLOD3, SATB2, ORC1, FOXG1, EVC, CCBE1, OFD1, L1CAM, GDAP1, FLNA, MEGF8, BICD2, SMS, MTRFR, EVC2, MYH8, TGFBR2,
CHST3, FGD4, PITX1, CHRNG, HSPG2, EBP, RAB3GAP2, DPYS, AP4S1, TAFAZZIN, ARHGAP31, NEK8, GDF5, TPM2, PEX1, COL3A1, DST, DCHS1, FKBP14, CANT1, ZC4H2, GPC3, COL6A2, TMCO1, SKI,
TRPV4, CRLF1, DES, AP4E1

Gene list: talipes equinovarus
Link: http://compbio.charite.de/hpoweb/showterm?id=HP:0001762
